# regulation of intracellular mRNA localization

Organism: Rattus norvegicus
Source: Gene Ontology annotations
Aspect: biological process
Evidence codes: IEA electronic annotation; IMP mutant phenotype; ISO sequence orthology

Any process that modulates the frequency, rate or extent of intracellular mRNA localization.

Genes annotated directly (4):
- Htt (huntingtin): involved in, IMP PMID:20185826
- Pum2 (pumilio RNA-binding family member 2): involved in, IMP PMID:31606248
- Hnrnpab (heterogeneous nuclear ribonucleoprotein A/B): involved in, IMP PMID:21471000
- Ppp1r21 (protein phosphatase 1, regulatory subunit 21): involved in, IEA; ISO

Further genes annotated to more specific terms (3):
- Dhx36 (DEAH-box helicase 36)
- Zfp36 (zinc finger protein 36)
- Zfp36l1 (zinc finger protein 36, C3H type-like 1)

Identifier: GO:1904580
Synonyms: regulation of establishment and maintenance of intracellular RNA localization; regulation of intracellular mRNA localisation; regulation of mRNA localization, intracellular
Parent terms: is a regulation of localization
Regulates: regulates intracellular mRNA localization
Child terms with annotated genes: positive regulation of intracellular mRNA localization (3)
